PMC12103066-FEBS-292-2688-s001.pdf-36-ENSG00000196247_ZNF107
Homo sapiens, Harmonizome dataset Rummagene Transcription Factor Associations 2026

Study: PMC12103066
Set type: transcription factor
Association: gene-transcription factor associations from automated text-mining of biomedical literature
Measurement: association by text-mining

Genes (30):
HSPE1, FAM222B, SORD, ATXN7L3B, WDR76, RAB29, ZNF438, AGPAT4, RCAN1, SLC2A3, PIMREG, ZNF566, ARL2, DCUN1D1, CLSTN3, CREB3L1, ZBTB45, MAMLD1, TGIF2, ATXN3, SLC11A2, NFYA, ARHGAP17, CAPRIN2, MYBL2,
PDE4A, ZNF367, DNM1, EXOSC6, EEF1AKMT2
